Organism: Mus musculus
Source: miEAA, NPInter mature

microRNAs (1):
mmu-miR-146a-5p

microRNA set: IRAK1
